intercalated disc
Sus scrofa, Gene Ontology annotations

A complex cell-cell junction at which myofibrils terminate in cardiomyocytes; mediates mechanical and electrochemical integration between individual cardiomyocytes. The intercalated disc contains regions of tight mechanical attachment (fasciae adherentes and desmosomes) and electrical coupling (gap junctions) between adjacent cells.

Identifier: GO:0014704
Synonyms: intercalated disk
Parent terms: is a cell-cell contact zone
Child terms with annotated genes: fascia adherens (8)
Aspect: cellular component
Evidence codes: IBA biological aspect of ancestor; IEA electronic annotation; ISS sequence or structural similarity

Genes annotated directly (7):
- FXYD1 (FXYD domain containing ion transport regulator 1): located in, ISS
- GJA1 (gap junction protein alpha 1): located in, IEA; ISS
- PKP2 (plakophilin 2): is active in, IBA | located in, IEA
- CXADR (CXADR Ig-like cell adhesion molecule): is active in, IBA
- DSP (desmoplakin): is active in, IBA | located in, IEA
- CDH2 (cadherin 2): is active in, IBA | located in, IEA
- DES (desmin): located in, ISS; IEA

Genes annotated directly: located in, IEA (15):
- SLC31A1 (solute carrier family 31 member 1)
- CTNNB1 (catenin beta 1)
- JUP (junction plakoglobin)
- RANGRF (RAN guanine nucleotide release factor)
- DSC2 (desmocollin 2)
- MYH1 (myosin, heavy chain 1, skeletal muscle, adult)
- GJA5 (gap junction protein alpha 5)
- ATP1B1 (ATPase Na+/K+ transporting subunit beta 1)
- ITGB6 (integrin subunit beta 6)
- SPTBN4 (spectrin beta, non-erythrocytic 4)
- FHOD1 (formin homology 2 domain containing 1)
- PGM5 (phosphoglucomutase 5)
- VAMP5 (vesicle associated membrane protein 5)
- ITGB1 (integrin subunit beta 1)
- SCN5A (sodium voltage-gated channel alpha subunit 5)

Further genes annotated to more specific terms (4):
- VCL (vinculin)
- SPTAN1 (spectrin alpha, non-erythrocytic 1)
- CTNNA3 (catenin alpha 3)
- NRAP (nebulin related anchoring protein)
